Organism: Mus musculus
Source: Mouse Genome Informatics, Mammalian Phenotype annotations of single-gene genotypes

Genes whose perturbation gives this phenotype (2):
- Arsg (arylsulfatase G): Arsg<tm1Tdi>/Arsg<tm1Tdi> PMID:22689975
- Grn (granulin): Grn<tm2.1Far>/Grn<tm2.1Far> PMID:29511098; Grn<tm1.1Far>/Grn<tm1.1Far> PMID:29511098

Phenotype: abnormal thalamus neuron morphology
any structural anomaly of the impulse-conducting cells in the thalamus or its parts, a midline paired symmetrical structure between the cerebral cortex and midbrain within the brain that controls the flow of information to the cortex
Identifier: MP:0010369
Synonyms: abnormal thalamic neuron morphology
Parent terms: is a abnormal thalamus morphology; is a abnormal neuron morphology
